Organism: Homo sapiens
Source: miEAA, NPInter mature

microRNAs (10):
hsa-miR-1183, hsa-miR-1208, hsa-miR-143-3p, hsa-miR-193b-3p, hsa-miR-29b-1-5p, hsa-miR-324-3p, hsa-miR-517-5p, hsa-miR-549a-3p, hsa-miR-661, hsa-miR-670-3p

microRNA set: PTK7
